PMC3102668-pone.0019774.s020.xls-LR5 Vs LR4-up Regulation-Human Gene
Homo sapiens, Enrichr library Rummagene signatures

Study: PMC3102668
Set type: gene sets mined from supplementary tables of open-access papers
Resource: https://rummagene.com/

Labelled up (21):
- PRKAG2 (protein kinase AMP-activated non-catalytic subunit gamma 2)
- CD36 (CD36 molecule (CD36 blood group))
- NDUFAB1 (NADH:ubiquinone oxidoreductase subunit AB1)
- LUC7L3 (LUC7 like 3 pre-mRNA splicing factor)
- UQCRFS1 (ubiquinol-cytochrome c reductase, Rieske iron-sulfur polypeptide 1)
- NDUFC2-KCTD14 (NDUFC2-KCTD14 readthrough)
- SGCD (sarcoglycan delta)
- SFT2D1 (SFT2 domain containing 1)
- PARN (poly(A)-specific ribonuclease)
- UQCRFS1P1 (ubiquinol-cytochrome c reductase, Rieske iron-sulfur polypeptide 1 pseudogene 1)
- RNASEK (ribonuclease K)
- NDUFS8 (NADH:ubiquinone oxidoreductase core subunit S8)
- NDUFS4 (NADH:ubiquinone oxidoreductase subunit S4)
- NDUFS1 (NADH:ubiquinone oxidoreductase core subunit S1)
- HNRNPDL (heterogeneous nuclear ribonucleoprotein D like)
- ETFB (electron transfer flavoprotein subunit beta)
- UBE3A (ubiquitin protein ligase E3A)
- NDUFC2 (NADH:ubiquinone oxidoreductase subunit C2)
- EIF4G2 (eukaryotic translation initiation factor 4 gamma 2)
- PDHB (pyruvate dehydrogenase E1 subunit beta)
- ELOF1 (elongation factor 1)
